# FAD binding

Organism: Homo sapiens
Source: Harmonizome dataset GO Molecular Function Annotations 2023
Set type: molecular function
Association: gene-molecular function associations from curated gene annotations
Measurement: association by literature curation

Interacting selectively and non-covalently with the oxidized form, FAD, of flavin-adenine dinucleotide, the coenzyme or the prosthetic group of various flavoprotein oxidoreductase enzymes. (Gene Ontology, GO_0071949)

Genes (26):
SQOR MMACHC CYB5R1 MICAL2 QSOX1 CRY1 AIFM1 TXNRD1 CYB5R2 KMO SQLE MTRR MICAL1 AGPS NDOR1 STEAP4 DDO MICAL3 CYB5R3 AOC1 KDM1B NQO2 CRY2 PRODH MTHFR
PCYOX1

Link: http://amigo.geneontology.org/amigo/term/GO:0071949
